# positive regulation of stem cell population maintenance

Organism: Homo sapiens
Source: miEAA, miRPathDB GO Biological process mature

microRNAs (1):
- hsa-miR-29b-3p
